Organism: Homo sapiens
Source: Enrichr library Rummagene signatures
Set type: gene sets mined from supplementary tables of open-access papers
Resource: https://rummagene.com/

Labelled down (30):
- KIF23 (kinesin family member 23)
- APOBEC3H (apolipoprotein B mRNA editing enzyme catalytic subunit 3H)
- RUMY3 (RUMY family member 3)
- ASPM (assembly factor for spindle microtubules)
- CCL2 (C-C motif chemokine ligand 2)
- APOBEC3D (apolipoprotein B mRNA editing enzyme catalytic subunit 3D)
- SPAG5 (sperm associated antigen 5)
- RUMY1 (regulator of UNG2 and MKLN1 interacting yippee protein 1)
- NMU (neuromedin U)
- ELF3 (E74 like ETS transcription factor 3)
- RUMY4 (RUMY family member 4)
- UBE2C (ubiquitin conjugating enzyme E2 C)
- IFIT3 (interferon induced protein with tetratricopeptide repeats 3)
- APOBEC3G (apolipoprotein B mRNA editing enzyme catalytic subunit 3G)
- CDKN3 (cyclin dependent kinase inhibitor 3)
- APOBEC3B (apolipoprotein B mRNA editing enzyme catalytic subunit 3B)
- TPX2 (TPX2 microtubule nucleation factor)
- LCN2 (lipocalin 2)
- RUMY2 (RUMY family member 2)
- CA9 (carbonic anhydrase 9)
- NUF2 (NUF2 component of NDC80 kinetochore complex)
- BIRC3 (baculoviral IAP repeat containing 3)
- BIRC5 (baculoviral IAP repeat containing 5)
- CENPE (centromere protein E)
- CENPA (centromere protein A)
- PIF1 (PIF1 5'-to-3' DNA helicase)
- IFI44L (interferon induced protein 44 like)
- BUB1B (BUB1 mitotic checkpoint serine/threonine kinase B)
- APOBEC3F (apolipoprotein B mRNA editing enzyme catalytic subunit 3F)
- TROAP (trophinin associated protein)

Gene set: PMC3526649-pone.0051806.pdf-2-Down Regulated
Study: PMC3526649
